Gene set: fshr
Species: Homo sapiens
Database: Harmonizome dataset GeneRIF Biological Term Annotations
Description: follicle stimulating hormone receptor. The protein encoded by this gene belongs to family 1 of G-protein coupled receptors. It is the receptor for follicle stimulating hormone and functions in gonad development. Mutations in this gene cause ovarian dysgenesis type 1, and also ovarian hyperstimulation syndrome. Alternative splicing results in multiple transcript variants. [provided by RefSeq, Mar 2010] (NCBI Entrez Gene Database, 2492)
Set type: biological term
Association: gene-biological term associations from literature-supported statements describing functions of genes
Measurement: association by literature curation

Genes (18):
- LHCGR (luteinizing hormone/choriogonadotropin receptor)
- CGA (glycoprotein hormones, alpha polypeptide)
- CYP19A1 (cytochrome P450 family 19 subfamily A member 1)
- ESR1 (estrogen receptor 1)
- MTA2 (metastasis associated 1 family member 2)
- INHBA (inhibin subunit beta A)
- AR (androgen receptor)
- ARR3 (arrestin 3)
- ARRB2 (arrestin beta 2)
- RASD2 (RASD family member 2)
- FSHB (follicle stimulating hormone subunit beta)
- FST (follistatin)
- FSHR (follicle stimulating hormone receptor)
- CGB3 (chorionic gonadotropin subunit beta 3)
- ARRB1 (arrestin beta 1)
- APPL1 (adaptor protein, phosphotyrosine interacting with PH domain and leucine zipper 1)
- ESR2 (estrogen receptor 2)
- POU2F1 (POU class 2 homeobox 1)
